Organism: Mus musculus
Source: MSigDB 2026.2.Mm, Mammalian Phenotype Ontology

Members (7):
Nell1, Bex3, Crebbp, B3glct, Chuk, Spry2, Dnmt3b

Set: MP_ENLARGED_FRONTAL_BONE
increased size of the bone forming the forehead and roof of the eye orbit
Exact source: MP:0004375
